Drugs and their targets in the Therapeutic Target Database (DSigDB)
Organism: Homo sapiens

docosapentaenoic acid: inhibitor of CYP19A1
NSC-122427: inhibitor of CYP19A1
Dextromethorphan hydrobromide monohydrate: multitarget of CYP19A1; inhibitor of CYP19A1; drug s of CYP19A1
Ludartin: inhibitor of CYP19A1
EXEMESTANE: inhibitor of CYP19A1; drug s of CYP19A1
YM-511: inhibitor of CYP19A1
NSC-625409: inhibitor of CYP19A1
NSC-356483: inhibitor of CYP19A1
NSC-368272: inhibitor of CYP19A1
NSC-75308: inhibitor of CYP19A1
NSC-613604: inhibitor of CYP19A1
CHEMBL1095413: inhibitor of CYP19A1
CHEMBL9179: inhibitor of CYP19A1
CHEMBL1098737: inhibitor of CYP19A1
CHEMBL583076: inhibitor of CYP19A1
CHEMBL9165: inhibitor of CYP19A1
NSC-368280: inhibitor of CYP19A1
gamma-Mangostin: inhibitor of CYP19A1
Dehydroleucodin: inhibitor of CYP19A1
CHEMBL495567: inhibitor of CYP19A1
NSC683634: inhibitor of CYP19A1
aminoglutethimide: inhibitor of CYP19A1, CYP11A1; drug s of CYP19A1, CYP11A1
FADROZOLE HYDROCHLORIDE: inhibitor of CYP19A1, CYP11B1
FADROZOLE: inhibitor of CYP19A1, CYP11B1
biochanin A: inhibitor of CYP19A1, FASN
CHEMBL43013: inhibitor of CYP1B1
Pinocembrin: inhibitor of CYP1B1
Isorhamnetin: inhibitor of CYP1B1
Diosmetin: inhibitor of CYP1B1
Isosakuranetin: inhibitor of CYP1B1
Kaempferide: inhibitor of CYP1B1
CHEMBL42427: inhibitor of CYP1B1
ERIODICTYOL: inhibitor of CYP1B1
CHEMBL43396: inhibitor of CYP1B1
CHEMBL42428: inhibitor of CYP1B1
Homoeriodictyol: inhibitor of CYP1B1
Galangin: inhibitor of CYP1B1, ADORA2A, ADORA3
Chrysoeriol: inhibitor of CYP1B1, XDH
acacetin: inhibitor of CYP1B1, XDH, ALOX5
CHEMBL224828: inhibitor of CYP26A1
